# mannan endo-1,6-alpha-mannosidase activity

Organism: Candida albicans SC5314
Source: Gene Ontology annotations
Aspect: molecular function
Evidence codes: IEA electronic annotation

Catalysis of the random hydrolysis of (1->6)-alpha-D-mannosidic linkages in unbranched (1->6)-mannans.

Genes annotated directly (2):
- DCW1 (putative mannan endo-1,6-alpha-mannosidase): enables, IEA
- DFG5 (putative mannan endo-1,6-alpha-mannosidase): enables, IEA

Identifier: GO:0008496
Synonyms: endo-alpha-D-mannosidase activity
Parent terms: is a alpha-mannosidase activity
